Hematuria, Benign Familial
Homo sapiens, DisGeNET, all sources

UMLS: C0241908
Class: Disease or Syndrome

Score 0.3 or more (4):
COL4A3, COL4A4, COL4A5, NPHS2

Score 0.1 to 0.3 (1):
MFF-DT

Score below 0.1, mostly text-mined (6):
- IGBP1 (immunoglobulin binding protein 1)
- CRH (corticotropin releasing hormone)
- PCNA (proliferating cell nuclear antigen)
- PTCH1 (patched 1)
- CXCL12 (C-X-C motif chemokine ligand 12)
- C1QL1 (complement C1q like 1)
